# 356 min post first-cleavage Ce

Organism: Caenorhabditis elegans
Source: WormBase development annotations

The time period encompassing the 356th minute post first cleavage at 20 Centigrade with respect to Sulston's lineage tree.

Genes expressed at this stage: WBPaper00040986 (56):
alr-1, ama-1, attf-4, C25D7.10, C50F7.5, cdc-5L, ceh-16, ceh-21, ceh-41, ceh-43, ceh-6, cep-1, cnd-1, dhhc-10, die-1, dsl-1, egl-27, egl-5, elt-1, elt-6, eor-1, F21D5.9, fkh-4, gadr-1, ges-1,
glp-1, lin-26, lin-39, lsy-27, mab-5, madf-10, mnm-2, moe-3, myrf-2, nfyb-1, nhr-171, nhr-23, nhr-25, nhr-49, nhr-68, nhr-69, pal-1, pgp-3, pha-4, R144.3, rad-54.L2, rbm-26, saeg-2, sdz-28, sup-37,
swsn-7, tbx-8, tps-2, ttx-3, unc-130, zip-8

Identifier: WBls:0000467
Parent terms: is a occurrent; is a C. elegans life stage occurring during bean embryo; part of bean embryo Ce
